Gene set: PMC4046657-12864 2013 5655 MOESM2 ESM.xls-13817 Down Intersection CSF up-Unnamed 4
Species: Homo sapiens
Database: Enrichr library Rummagene signatures
Study: PMC4046657
Set type: gene sets mined from supplementary tables of open-access papers
Resource: https://rummagene.com/

Labelled up (63):
PCLAF MET TIMP3 KRT80 KCNK3 IPO5 LRRN3 DMD RGMB CDC25A EMP1 CALM2 MSRB3 VGLL3 UTRN MARCHF4 PCDH10 SNX24 MYOF SAMD12 PEAR1 STX12 TRAIP ATP10A RGS4
PDE11A NFIB VASP TM6SF1 UHRF1 RRAS2 DTL RCAN1 CALD1 SLC7A1 DUSP1 UBASH3B GHR DLC1 POLQ BDNF MYBL1 NRK ADGRG6 BRIP1 CAV1 THBS1 NRXN3 PAPSS2 FRMD6
CPED1 MEST EFNB2 AMOTL2 DUSP9 ADRB2 TRAM2 SYNPO AP1S3 SHROOM3 PMAIP1 INHBB WDR1
